Factor: E2F6 (E2F transcription factor 6)
Organism: Homo sapiens
Source: ChIP-Atlas target genes
Method: ChIP-seq peaks within 1 kb of the transcription start site, averaged over public experiments; at most 1,000 genes are listed

Genes ranked by mean peak score (1000):
DHX40, RFC1, FMNL3, AIP, CC2D1A, BRME1, HLTF, UTP11, RNF130, PHF20, PAXBP1, VPS29, RAD9B, SYCE2, SPOP, ZCCHC7, LOC112694756, SGTA, HDAC2, ARFGAP3, AATF, CDC16, PMVK, CSTF3, DHDDS,
ZNF473, VRK3, ATL3, MEX3D, AK2, LEMD3, CDK5RAP3, RPL31, WDR36, PSMD7, ACAD9, TMED1, BCL7C, TASOR, RAB8A, DNAJC11, ZCWPW1, MEPCE, FAM111A, RPS13, SEH1L, METTL2B, XKR9, LACTB2, CKLF-CMTM1,
CKLF, NSUN5, EIF3B, RIOK2, USP37, CNOT9, TMEM268, CNTRL, C5, TAOK2, AGGF1, EZH1, FANCD2, CCDC126, FANCL, TM9SF1, GNB4, NADK2, GLO1, TTC33, NOC3L, UBE2Q1, KIF2A, ARPP19, USP14,
RRP1B, HSF2BP, TINF2, DLGAP4, MESP2, SCAPER, CCDC66, CEP295, ZNF280D, METTL2A, RANBP3, UBAP2, TBX10, TBC1D15, FOXN2, YPEL1, GBA1, TOMM5, ALKBH2, RMND1, DCPH1, XRCC2, C10orf88, EBNA1BP2, CFAP57,
IKZF3, PRKAR1B, ZNF785, AGBL3, CASP2, RNF227, CCDC107, TTC9C, HNRNPUL2, DIABLO, STK25, E2F6, SLBP, ZFR, ZNF628, RPA2, RAB4A, TRIM44, AP1S1, NFE2L1, SLC37A4, TTC21B, ALG8, TRA2B, PODXL2,
ZFYVE27, IFT56, PROSER1, NHLRC3, SEC24A, CCDC83, KIF27, COA3, CNTD1, LAGE3, KHDC1, PTP4A2, TPM3, POLR2M, ATAD2, ZNF644, PNPO, CENPS-CORT, CENPS, GALK2, FAM217B, TRIM33, CFDP1, ABCA3, POT1,
TATDN2, SUGP2, ARMC6, SYCP2, PIK3R3, KCNH4, RAB3GAP2, MTERF2, KATNA1, KDM3A, CNPY3, RPS20, OTULIN, DNA2, PNPLA8, ABCB6, PTPMT1, CELF1, C5orf24, KRR1, SRSF1, RMDN1, NUP62, IL4I1, ATF5,
MFAP1, UBR4, TTI1, RPRD1B, CLN6, FOXK1, RPP25, HEMK2, MTHFD2, LRRC10B, BUB3, ADAM15, RABGEF1, EIF2B3, PPWD1, CENPK, RMI2, HSPA9, UNK, PLLP, NME6, PPFIA4, CALU, RAMAC, EXD1,
CHP1, NSD2, GCC1, AKAP10, TMX3, CCDC102B, RHBDD2, SETD5, HIRIP3, SLC7A5, ANAPC11, ALYREF, TMEM116, ERP29, ADNP, SLC49A4, HSPBAP1, PRKDC, MCM4, GGACT, RHEB, CIMIP6, TDRKH, NAGK, SMC3,
GINS3, GINS2, AGPS, ZBTB32, SRP19, PGAP2, DYRK3, ASF1B, ATP2A1, SCAF11, FOXRED2, ARHGEF10, KHSRP, AEBP2, GSR, MLF1, CSTF2T, DRC4, R3HDM2, TMEM109, RGS16, DGAT2, SYNGR4, UBE2M, STAG3,
GPC2, ERLIN1, UBE2V2, ZBTB35, EIF4EBP2, POLE4, PTPRS, PC, TIMELESS, TUBA1B, TIMM22, SEC14L1, ZNRF2, CAD, PAQR7, TEDC2, MSH5, EVI5, MAPK8, SAR1B, DDX56, LUC7L, VRK1, WDR53, FBXO45,
HNRNPDL, ENOPH1, EFHD1, FMR1, BCL7B, C1orf74, PUM2, COPS7A, TBCB, POLR2I, NOP14, GRK4, CFAP20, POGLUT3, EEA1, AKR1A1, NUDT8, JMJD8, DDX50, DGCR8, DBP, NCAPG, PGRMC2, GABPB1, PRR3,
GNL1, NUP155, SLC33A2, PRIM1, KRI1, TRMT2A, RANBP1, STEAP1B, SLC7A6OS, PRMT7, MFF, GTF3C3, EXOSC5, BCKDHA, HNRNPA1, CBX5, CDK5RAP2, ZYG11A, HPS5, GTF2H1, MLLT1, DERL3, GCFC2, RAD50, RAB11A,
MAJIN, MRPL17, SAE1, ZFPM1, KEAP1, ILF3, PDS5A, H2AZ2, CTXN1, N4BP2, EPOP, ZMAT1, LAMP1, CADM4, CEP131, CACYBP, GDI2, OGDH, RCOR3, TMEM106B, NEK3, TEX14, RNF157, RAD51C, ZNF311,
RAP1A, PCNA, CDIP1, MARCHF8, PPIA, TBC1D13, CENPA, FRG1, NFATC3, L2HGDH, DMAC2L, EFCAB6, LARP1, BLM, SLC2A8, WHRN, CTSH, TMEM185B, RNF32, TMEM161A, GATAD2A, HGS, ARL16, SNF8, RNF121,
LOC100133315, PCGF6, ANO10, ABHD5, ZNF687, ATIC, DNAH14, SFT2D2, TCFL5, ODC1, NUP214, HDAC4, FAM76A, SF3A2, PLEKHJ1, ZBTB14, EPHX2, RFC2, GET4, FLAD1, FANCA, THUMPD3, CCDC88C, RHBDD1, GNPDA2,
NUP205, UCHL5, RO60, THNSL1, UBE2D3, CISD2, GPR180, POLI, ARHGEF16, EFCAB13, MNS1, ZNF292, SUCLG1, HBQ1, ZNF75A, TIGD7, ANTKMT, HES6, GPN3, FAM216A, HOXC13, CTSF, PALB2, DCTN5, HNRNPF,
HAUS5, RNASEH1, PDIA5, ATOH7, PCLAF, TAGLN2, IQCB1, EAF2, RECQL, GOLT1B, ERRFI1, ZFYVE21, XRCC3, CCAR1, MIS12, DERL2, TRIM59, LCLAT1, SMG1, EIF4G3, USP4, MLH1, EPM2AIP1, GCNT1, KAT5,
ZSCAN2, FHOD1, FZD9, SOCS1, TSLIG1, RBBP4, TNFRSF8, RBL1, RANBP2, CIPC, GCHFR, CYP2R1, C19orf25, EIF5A2, HAUS4, UFD1, CDC45, SECISBP2, ARHGDIA, PRPF3, HMGA1, DEPDC7, COPS3, GLB1L2, AKT3,
GGA2, ANKEF1, SNRNP25, POLR3K, MSL2, ST3GAL3, PRRC2A, SRSF10, WDHD1, SOCS4, CPM, SNRPA, MCM7, ACTMAP, AP4M1, DCTN4, MGA, KLF11, LRRC8B, STXBP2, RPTOR, SPRYD4, CCDC167, CPQ, CLSPN,
SETMAR, GORASP2, CELF6, MESP1, SNX17, EIF2B4, TSPO, ENO1, GTF2IRD2, TUBGCP3, NFYB, USH1G, OTOP2, MCM10, ZNF3, CDC7, COMMD4, FBXL20, GIGYF1, KASH5, ZNF451, DRC9, ZNF219, PUF60, CISD1,
STX4, CERS6, ZNF529, B3GAT3, TEX15, RDM1, PPFIA3, C19orf73, HHIPL1, CCDC85C, PARG, TPD52L2, TIMM23, HLF, COX18, TEX10, MAP2K7, TNXB, THAP7, WTAP, SOD2, GID8, DIDO1, PIMREG, ZNF280C,
DUSP23, GOLGA8A, ARHGEF3, KPNB1, SUPV3L1, RBM15, DLD, SLC35A4, APBB3, NPL, CLPP, CLCN7, THAP5, DNAJB9, TRPC4AP, STRADA, LMLN, TCERG1, LDHB, CD2BP2, TRPM7, RAB1A, PDIA4, TK1, ELOVL3,
TYK2, RFC4, COA7, NEMP1, ILKAP, LAP3, CDCA7, TEX30, SMIM12, IFT38, RAN, MSH2, EBAG9, TMEM80, DEAF1, SKIC3, ARSK, KCNH1, SLC25A36, CNOT4, SLC44A1, SLC25A13, COX6A2, CLTB, KIAA1958,
HSDL2-AS1, MLXIP, EZR, PIAS1, PARP2, MSH6, MDN1, IFT81, GTF2IRD2B, KMT2C, AKAP11, ZNF331, ZNF782, TADA2A, ACACA, CIRBP, TEX19, PLEKHF2, STRN, GMCL1, RBM18, MRRF, PPT1, ABCC4, GSTA4,
STARD3NL, SCAI, CHAF1A, TM7SF3, CAMTA1, NBPF1, FAN1, RASAL2, MYO9B, HAUS8, CCDC171, SURF4, CDK5R1, DHX15, PTDSS1, MTERF3, RELL1, DPP7, ZNF843, ABLIM3, GEMIN5, DSN1, HCN3, GGCT, SPATA33,
TICRR, IPMK, MYBL2, COPS6, FAM227B, DTWD1, REX1BD, SCAND3, PLEKHG4, ZNF598, URGCP, UBE2D4, NETO2, RAD9A, FUS, RFC5, SAYSD1, SHQ1, WDR35, ASAP1, TEX22, OPA1, RNASEH2A, PRKAR1A, HTATIP2,
ZC2HC1C, ACYP1, EVL, SDF4, FDXR, B3GALT6, ALDH4A1, SP3, SPG11, BRD2, CDK4, NR1D1, RTTN, SREBF1, VRK2, TIGD2, DAZAP1, PER3, PMS2, AIMP2, RNF212B, NPM1, DMRTB1, UBE2G2, TNFRSF1B,
TULP3, GTPBP3, ASCL2, KNTC1, SMIM14, HMGN3, RNF2, TONSL, TXLNA, TRIM45, AP3B2, ZNF580, CYRIB, MICU1, CENPI, MPHOSPH6, ZNF783, TMEM138, CYB561A3, EDEM1, NAPEPLD, SMG9, C15orf61, ZNF541, PHF1,
MPDU1, LOC100996842, UGGT2, HNRNPR, ARSG, EPB41L5, RIF1, NFIB, CDC6, INSIG1, LBR, RMP64, SERF2, FBXO4, SOS1, PTP4A3, ZBTB9, SCAP, COX20, PIGF, CRIPT, CCNJ, UQCC2, ZNF22, CTPS1,
CHAMP1, SLC1A5, MAP4, ASCC3, SNAI1, CENPM, EIF4H, HLCS, HTRA2, NUDT4B, XYLB, CDKN2C, PA2G4, EZH2, RUBCN, TCP11, SH3BP2, DUS3L, ARL2, SIK2, PSMC4, RFXAP, CHMP3, IPO7, SNRPD1,
EPC1, MEX3C, IER5, TRAPPC8, SYK, PIP4K2A, E2F1, TLR5, BMF, GRM4, UNC79, BTBD7, STXBP3, ZNF214, NLRP14, HNRNPUL1, PSMA1, CC2D2B, WDR81, RNF8, SPAG4, LCMT2, MAPDA, PDE3B, OSTM1,
B3GNT4, TRAF4, NEK11, ASTE1, FANCI, TTC12, HSPB1, SDK1, PSMA5, SPHK1, PDCD2L, LRP2BP, ANKRD37, GTF2A1, PHF3, B4GALT4, IWS1, ABRAXAS1, NMRAL1, HMOX2, PDHB, LHX2, PAPOLA, MEIOB, DEF6,
G6PC3, TCAIM, RTL10, GNB1L, GTF3C4, DDX31, GTF3A, RAD54B, CSPP1, SELENOH, LEKR1, FHL2, SIMC1, TNKS2, FBXL17, SLC25A5, POLR1F, NUDT5, CDC123, TMEM258, LDHA, FEN1, ARL17B, ARL17A, DYNLT2,
ERMARD, ARF1, LTBP4, TMA7, CCDC51, HINFP, TFRC, GTPBP8, CMTR2, GOLIM4, PPM1G, PHLDA2, TEAD4, SMPD2, PPIL6, RAD51, SLC25A40, DBF4, FAM24B, HCRT, SUZ12, ZNF180, CYB561, AZIN1, PTH2,
GFY, CANX, SCAF4, TSLIG3C, SLC66A1, AKR7A2, PFKFB3, ASPSCR1, LMCD1, LRRCC1, KIAA0232, APOBEC3B, SFSWAP, TRAF5, ZNF7, PRELID3A, RCCD1, ASH2L, CHEK1, DDX1, ANAPC7, TCF25, TIGD1, EIF4E2, DDX11,
CAMLG, NRARP, TSTD2, NCBP1, FAM185A, DDX39B, C1QL1, ZP3, PHC2, GLE1, ZNF420, SH3BGR, LCA5L, ZNF438, ANXA6, NUP50, GPANK1, CSNK2B, BCAS3, TUSC3, TRAM1, PPM1B, EML4, DNPH1, PITPNA,
LIMD1, DCLRE1C, MBNL1, SMAD2, RSPH3, CHERP, FANCE, WDR62, THAP8, ZNF239, BRCA1, AEN, HINT1, FOSL1, DARS1, MFAP3L, MVK, UCP2, UBAP2L, LTAP1, AREG, SLC33A1, CEP162, MLH3, B4GALNT1,
SPTY2D1, PHACTR4, DHX9, ASXL2, WDR89, PEDS1-UBE2V1, PEDS1, CCDC28B, EXOG, PPID, PCMTD2, RBM28, SLC36A1, CACNB3, CENPN, KCTD13, MAPK6, SPCS3, SFT2D3, RASL11B, AURKB, RFWD3, SPINDOC, XRCC5, NUP85,
RNF34, SUGCT, MPLKIP, CD320, DDB2, SEPSECS, IP6K1, C20orf96, SLC35D4, PTGES3, PEBP1, KIF23, TMA16, SCG3, KIAA1586, CLK1, OBI1, STT3B, PROKR1, ATP5F1A, BMP8B, RHOG, RPIA, MPP2, SMG7
